# Barber-Say syndrome

Organism: Caenorhabditis elegans
Source: Alliance of Genome Resources disease annotations
Evidence codes: IEA electronic annotation

A syndrome characterized by d by the association of excessive hair growth (hypertrichosis), papery thin and fragile (atrophic) skin, outward turned eyelids (ectropion) and a large mouth (macrostomia). It is that has material basis in heterozygous mutation in the TWIST2 gene on chromosome 2q37.

Associated genes (1):
- hlh-8 (Twist-related protein): implicated via orthology, IEA based on TWIST2 (Hsa)

Identifier: DOID:0060549
Synonyms: BBRSAY; BSS; hypertrichosis, atrophic skin, ectropion, and macrostomia
Parent terms: is a syndrome; is a hypertrichosis; is a eyelid disease; is a Skin Abnormalities; is a Hypertelorism; is a Hirsutism; is a Macrostomia
